# Mesenchymal progenitor cell, Osteoarthritic cartilage

Organism: Homo sapiens
Source: CellMarker 2.0
Tissue: Osteoarthritic cartilage
Condition: normal

Marker genes (5):
- ALCAM (activated leukocyte cell adhesion molecule): reported as CD166; experiment (PMID 15380042)
- CD44 (CD44 molecule (IN blood group)): experiment (PMID 15380042)
- CD9 (CD9 molecule): experiment (PMID 15380042)
- ICAM1 (intercellular adhesion molecule 1): reported as CD54; experiment (PMID 15380042)
- THY1 (Thy-1 cell surface antigen): reported as CD90; experiment (PMID 15380042)

Cell Ontology: CL:0000134
Papers: Identification of subpopulations with characteristics of mesenchymal progenitor cells from human osteoarthritic cartilage using triple staining for cell surface markers. Arthritis research & therapy 2004 (PMID 15380042)
